metal resistance: increased (gadolinium(3+)) (part 1 of 2)
Saccharomyces cerevisiae S288C, Saccharomyces Genome Database phenotype annotations

Parent terms: is a metal resistance: increased

Genes whose perturbation gives this phenotype (232):
- AAC3: null, systematic mutation set, gadolinium (III) chloride hexahydrate (3.9mM), medium resistance; confirmed by serial dilution spot assays on 4.0 mM Gd PMID:37630673
- AAT2: null, systematic mutation set, gadolinium (III) chloride hexahydrate (3.9mM), medium resistance; confirmed by serial dilution spot assays on 4.0 mM Gd PMID:37630673
- ACB1: null, systematic mutation set, gadolinium (III) chloride hexahydrate (3.9mM), low resistance; confirmed by serial dilution spot assays on 4.0 mM Gd PMID:37630673
- ADH1: null, systematic mutation set, gadolinium (III) chloride hexahydrate (3.9mM), low resistance; confirmed by serial dilution spot assays on 4.0 mM Gd PMID:37630673
- AGP2: null, systematic mutation set, gadolinium (III) chloride hexahydrate (3.9mM), low resistance; confirmed by serial dilution spot assays on 4.0 mM Gd PMID:37630673
- AHK1: null, systematic mutation set, gadolinium (III) chloride hexahydrate (3.9mM), medium resistance; confirmed by serial dilution spot assays on 4.0 mM Gd PMID:37630673
- AIM10: null, systematic mutation set, gadolinium (III) chloride hexahydrate (3.9mM), high resistance; confirmed by serial dilution spot assays on 4.0 mM Gd PMID:37630673
- AIM23 (Aim23p): null, systematic mutation set, gadolinium (III) chloride hexahydrate (3.9mM), medium resistance; confirmed by serial dilution spot assays on 4.0 mM Gd PMID:37630673
- AKR1: null, systematic mutation set, gadolinium (III) chloride hexahydrate (3.9mM), low resistance; confirmed by serial dilution spot assays on 4.0 mM Gd PMID:37630673
- ANY1: null, systematic mutation set, gadolinium (III) chloride hexahydrate (3.9mM), medium resistance; confirmed by serial dilution spot assays on 4.0 mM Gd PMID:37630673
- ARC18: null, systematic mutation set, gadolinium (III) chloride hexahydrate (3.9mM), medium resistance; confirmed by serial dilution spot assays on 4.0 mM Gd PMID:37630673
- ARO1: null, systematic mutation set, gadolinium (III) chloride hexahydrate (3.9mM), medium resistance; confirmed by serial dilution spot assays on 4.0 mM Gd PMID:37630673
- ARP8 (Arp8p): null, systematic mutation set, gadolinium (III) chloride hexahydrate (3.9mM), low resistance; confirmed by serial dilution spot assays on 4.0 mM Gd PMID:37630673
- ARV1: null, systematic mutation set, gadolinium (III) chloride hexahydrate (3.9mM), medium resistance; confirmed by serial dilution spot assays on 4.0 mM Gd PMID:37630673
- ASK10: null, systematic mutation set, gadolinium (III) chloride hexahydrate (3.9mM), low resistance; confirmed by serial dilution spot assays on 4.0 mM Gd PMID:37630673
- ATG15: null, systematic mutation set, gadolinium (III) chloride hexahydrate (3.9mM), low resistance; confirmed by serial dilution spot assays on 4.0 mM Gd PMID:37630673
- ATP7: null, systematic mutation set, gadolinium (III) chloride hexahydrate (3.9mM), low resistance; confirmed by serial dilution spot assays on 4.0 mM Gd PMID:37630673
- ATR1: null, systematic mutation set, gadolinium (III) chloride hexahydrate (3.9mM), low resistance; confirmed by serial dilution spot assays on 4.0 mM Gd PMID:37630673
- BEM2: null, systematic mutation set, gadolinium (III) chloride hexahydrate (3.9mM), medium resistance; confirmed by serial dilution spot assays on 4.0 mM Gd PMID:37630673
- BLI1: null, systematic mutation set, gadolinium (III) chloride hexahydrate (3.9mM), low resistance; confirmed by serial dilution spot assays on 4.0 mM Gd PMID:37630673
- BRO1: null, systematic mutation set, gadolinium (III) chloride hexahydrate (3.9mM), medium resistance; confirmed by serial dilution spot assays on 4.0 mM Gd PMID:37630673
- BRP1: null, systematic mutation set, gadolinium (III) chloride hexahydrate (3.9mM), medium resistance; confirmed by serial dilution spot assays on 4.0 mM Gd PMID:37630673
- BUB3: null, systematic mutation set, gadolinium (III) chloride hexahydrate (3.9mM), medium resistance; confirmed by serial dilution spot assays on 4.0 mM Gd PMID:37630673
- BUL1: null, systematic mutation set, gadolinium (III) chloride hexahydrate (3.9mM), high resistance; confirmed by serial dilution spot assays on 4.0 mM Gd PMID:37630673
- BUL2: null, systematic mutation set, gadolinium (III) chloride hexahydrate (3.9mM), high resistance; confirmed by serial dilution spot assays on 4.0 mM Gd PMID:37630673
- CAP2: null, systematic mutation set, gadolinium (III) chloride hexahydrate (3.9mM), low resistance; confirmed by serial dilution spot assays on 4.0 mM Gd PMID:37630673
- CBP1: null, systematic mutation set, gadolinium (III) chloride hexahydrate (3.9mM), low resistance; confirmed by serial dilution spot assays on 4.0 mM Gd PMID:37630673
- CKA2 (casein kinase 2 catalytic subunit CKA2): null, systematic mutation set, gadolinium (III) chloride hexahydrate (3.9mM), high resistance; confirmed by serial dilution spot assays on 4.0 mM Gd PMID:37630673
- CKB1: null, systematic mutation set, gadolinium (III) chloride hexahydrate (3.9mM), low resistance; confirmed by serial dilution spot assays on 4.0 mM Gd PMID:37630673
- CLA4: null, systematic mutation set, gadolinium (III) chloride hexahydrate (3.9mM), medium resistance; confirmed by serial dilution spot assays on 4.0 mM Gd PMID:37630673
- CLB2: null, systematic mutation set, gadolinium (III) chloride hexahydrate (3.9mM), medium resistance; confirmed by serial dilution spot assays on 4.0 mM Gd PMID:37630673
- CPR6: null, systematic mutation set, gadolinium (III) chloride hexahydrate (3.9mM), medium resistance; confirmed by serial dilution spot assays on 4.0 mM Gd PMID:37630673
- CSF1 (Csf1p): null, systematic mutation set, gadolinium (III) chloride hexahydrate (3.9mM), medium resistance; confirmed by serial dilution spot assays on 4.0 mM Gd PMID:37630673
- CTI6: null, systematic mutation set, gadolinium (III) chloride hexahydrate (3.9mM), low resistance; confirmed by serial dilution spot assays on 4.0 mM Gd PMID:37630673
- CYB5: null, systematic mutation set, gadolinium (III) chloride hexahydrate (3.9mM), low resistance; confirmed by serial dilution spot assays on 4.0 mM Gd PMID:37630673
- DBF2: null, systematic mutation set, gadolinium (III) chloride hexahydrate (3.9mM), medium resistance; confirmed by serial dilution spot assays on 4.0 mM Gd PMID:37630673
- DEF1: null, systematic mutation set, gadolinium (III) chloride hexahydrate (3.9mM), low resistance; confirmed by serial dilution spot assays on 4.0 mM Gd PMID:37630673
- DEG1: null, systematic mutation set, gadolinium (III) chloride hexahydrate (3.9mM), medium resistance; confirmed by serial dilution spot assays on 4.0 mM Gd PMID:37630673
- DGR2: null, systematic mutation set, gadolinium (III) chloride hexahydrate (3.9mM), low resistance; confirmed by serial dilution spot assays on 4.0 mM Gd PMID:37630673
- DID4: null, systematic mutation set, gadolinium (III) chloride hexahydrate (3.9mM), medium resistance; confirmed by serial dilution spot assays on 4.0 mM Gd PMID:37630673
- DLS1: null, systematic mutation set, gadolinium (III) chloride hexahydrate (3.9mM), medium resistance; confirmed by serial dilution spot assays on 4.0 mM Gd PMID:37630673
- DOA1: null, systematic mutation set, gadolinium (III) chloride hexahydrate (3.9mM), high resistance; confirmed by serial dilution spot assays on 4.0 mM Gd PMID:37630673
- DOA4: null, systematic mutation set, gadolinium (III) chloride hexahydrate (3.9mM), medium resistance; confirmed by serial dilution spot assays on 4.0 mM Gd PMID:37630673
- DPB3: null, systematic mutation set, gadolinium (III) chloride hexahydrate (3.9mM), medium resistance; confirmed by serial dilution spot assays on 4.0 mM Gd PMID:37630673
- DPB4 (DNA polymerase epsilon noncatalytic subunit): null, systematic mutation set, gadolinium (III) chloride hexahydrate (3.9mM), low resistance; confirmed by serial dilution spot assays on 4.0 mM Gd PMID:37630673
- DPL1: null, systematic mutation set, gadolinium (III) chloride hexahydrate (3.9mM), medium resistance; confirmed by serial dilution spot assays on 4.0 mM Gd PMID:37630673
- DUG2: null, systematic mutation set, gadolinium (III) chloride hexahydrate (3.9mM), medium resistance; confirmed by serial dilution spot assays on 4.0 mM Gd PMID:37630673
- EAF7 (Eaf7p): null, systematic mutation set, gadolinium (III) chloride hexahydrate (3.9mM), medium resistance; confirmed by serial dilution spot assays on 4.0 mM Gd PMID:37630673
- EDE1: null, classical genetics, gadolinium (III) chloride hexahydrate (4.0mM), increased resistance to toxic concentrations of Gd for mutants in the endocytosis pathway; resistant PMID:37630673; null, systematic mutation set, gadolinium (III) chloride hexahydrate (3.9mM), medium resistance; confirmed by serial dilution spot assays on 4.0 mM Gd PMID:37630673
- ELO2: null, systematic mutation set, gadolinium (III) chloride hexahydrate (3.9mM), high resistance; confirmed by serial dilution spot assays on 4.0 mM Gd PMID:37630673
- ELO3: null, systematic mutation set, gadolinium (III) chloride hexahydrate (3.9mM), high resistance; confirmed by serial dilution spot assays on 4.0 mM Gd PMID:37630673
- END3: null, systematic mutation set, gadolinium (III) chloride hexahydrate (3.9mM), medium resistance; confirmed by serial dilution spot assays on 4.0 mM Gd PMID:37630673
- ENT1: null, classical genetics, gadolinium (III) chloride hexahydrate (4.0mM), increased resistance to toxic concentrations of Gd for mutants in the endocytosis pathway; resistant PMID:37630673; null, systematic mutation set, gadolinium (III) chloride hexahydrate (3.9mM), medium resistance; confirmed by serial dilution spot assays on 4.0 mM Gd PMID:37630673
- ENT2: null, classical genetics, gadolinium (III) chloride hexahydrate (4.0mM), increased resistance to toxic concentrations of Gd for mutants in the endocytosis pathway; resistant PMID:37630673; null, systematic mutation set, gadolinium (III) chloride hexahydrate (3.9mM), medium resistance; confirmed by serial dilution spot assays on 4.0 mM Gd PMID:37630673
- ENT4: null, systematic mutation set, gadolinium (III) chloride hexahydrate (3.9mM), medium resistance; confirmed by serial dilution spot assays on 4.0 mM Gd PMID:37630673
- ENT5: null, systematic mutation set, gadolinium (III) chloride hexahydrate (3.9mM), low resistance; confirmed by serial dilution spot assays on 4.0 mM Gd PMID:37630673
- EOS1 (Eos1p): null, systematic mutation set, gadolinium (III) chloride hexahydrate (3.9mM), high resistance; confirmed by serial dilution spot assays on 4.0 mM Gd PMID:37630673
- ERG2: null, systematic mutation set, gadolinium (III) chloride hexahydrate (3.9mM), high resistance; confirmed by serial dilution spot assays on 4.0 mM Gd PMID:37630673
- ERG24: null, systematic mutation set, gadolinium (III) chloride hexahydrate (3.9mM), medium resistance; confirmed by serial dilution spot assays on 4.0 mM Gd PMID:37630673
- ERG3: null, systematic mutation set, gadolinium (III) chloride hexahydrate (3.9mM), medium resistance; confirmed by serial dilution spot assays on 4.0 mM Gd PMID:37630673
- FAA1: null, systematic mutation set, gadolinium (III) chloride hexahydrate (3.9mM), medium resistance; confirmed by serial dilution spot assays on 4.0 mM Gd PMID:37630673
- FAT1: null, systematic mutation set, gadolinium (III) chloride hexahydrate (3.9mM), medium resistance; confirmed by serial dilution spot assays on 4.0 mM Gd PMID:37630673
- FES1: null, systematic mutation set, gadolinium (III) chloride hexahydrate (3.9mM), high resistance; confirmed by serial dilution spot assays on 4.0 mM Gd PMID:37630673
- FKS1: null, systematic mutation set, gadolinium (III) chloride hexahydrate (3.9mM), medium resistance; confirmed by serial dilution spot assays on 4.0 mM Gd PMID:37630673
- FUS3: null, systematic mutation set, gadolinium (III) chloride hexahydrate (3.9mM), medium resistance; confirmed by serial dilution spot assays on 4.0 mM Gd PMID:37630673
- GAG1: null, systematic mutation set, gadolinium (III) chloride hexahydrate (3.9mM), low resistance; confirmed by serial dilution spot assays on 4.0 mM Gd PMID:37630673
- GET1: null, systematic mutation set, gadolinium (III) chloride hexahydrate (3.9mM), high resistance; confirmed by serial dilution spot assays on 4.0 mM Gd PMID:37630673
- GID12: null, systematic mutation set, gadolinium (III) chloride hexahydrate (3.9mM), medium resistance; confirmed by serial dilution spot assays on 4.0 mM Gd PMID:37630673
- GIM3: null, systematic mutation set, gadolinium (III) chloride hexahydrate (3.9mM), medium resistance; confirmed by serial dilution spot assays on 4.0 mM Gd PMID:37630673
- GIS2: null, systematic mutation set, gadolinium (III) chloride hexahydrate (3.9mM), low resistance; confirmed by serial dilution spot assays on 4.0 mM Gd PMID:37630673
- GLG2: null, systematic mutation set, gadolinium (III) chloride hexahydrate (3.9mM), medium resistance; confirmed by serial dilution spot assays on 4.0 mM Gd PMID:37630673
- GLY1: null, systematic mutation set, gadolinium (III) chloride hexahydrate (3.9mM), medium resistance; confirmed by serial dilution spot assays on 4.0 mM Gd PMID:37630673
- GPH1 (glycogen phosphorylase): null, systematic mutation set, gadolinium (III) chloride hexahydrate (3.9mM), medium resistance; confirmed by serial dilution spot assays on 4.0 mM Gd PMID:37630673
- GTF1: null, systematic mutation set, gadolinium (III) chloride hexahydrate (3.9mM), low resistance; confirmed by serial dilution spot assays on 4.0 mM Gd PMID:37630673
- GZF3: null, systematic mutation set, gadolinium (III) chloride hexahydrate (3.9mM), medium resistance; confirmed by serial dilution spot assays on 4.0 mM Gd PMID:37630673
- HEM25: null, systematic mutation set, gadolinium (III) chloride hexahydrate (3.9mM), medium resistance; confirmed by serial dilution spot assays on 4.0 mM Gd PMID:37630673
- HOC1: null, systematic mutation set, gadolinium (III) chloride hexahydrate (3.9mM), medium resistance; confirmed by serial dilution spot assays on 4.0 mM Gd PMID:37630673
- HSL1: null, systematic mutation set, gadolinium (III) chloride hexahydrate (3.9mM), high resistance; confirmed by serial dilution spot assays on 4.0 mM Gd PMID:37630673
- HSL7: null, systematic mutation set, gadolinium (III) chloride hexahydrate (3.9mM), medium resistance; confirmed by serial dilution spot assays on 4.0 mM Gd PMID:37630673
- HXK2: null, systematic mutation set, gadolinium (III) chloride hexahydrate (3.9mM), low resistance; confirmed by serial dilution spot assays on 4.0 mM Gd PMID:37630673
- IDH1: null, systematic mutation set, gadolinium (III) chloride hexahydrate (3.9mM), low resistance; confirmed by serial dilution spot assays on 4.0 mM Gd PMID:37630673
- INH1: null, systematic mutation set, gadolinium (III) chloride hexahydrate (3.9mM), medium resistance; confirmed by serial dilution spot assays on 4.0 mM Gd PMID:37630673
- IRC14: null, systematic mutation set, gadolinium (III) chloride hexahydrate (3.9mM), low resistance; confirmed by serial dilution spot assays on 4.0 mM Gd PMID:37630673
- ISC1 (inositol phosphosphingolipid phospholipase): null, systematic mutation set, gadolinium (III) chloride hexahydrate (3.9mM), medium resistance; confirmed by serial dilution spot assays on 4.0 mM Gd PMID:37630673
- KAR3: null, systematic mutation set, gadolinium (III) chloride hexahydrate (3.9mM), medium resistance; confirmed by serial dilution spot assays on 4.0 mM Gd PMID:37630673
- LAA1: null, systematic mutation set, gadolinium (III) chloride hexahydrate (3.9mM), medium resistance; confirmed by serial dilution spot assays on 4.0 mM Gd PMID:37630673
- LDB17: null, systematic mutation set, gadolinium (III) chloride hexahydrate (3.9mM), medium resistance; confirmed by serial dilution spot assays on 4.0 mM Gd PMID:37630673
- LDB19: null, systematic mutation set, gadolinium (III) chloride hexahydrate (3.9mM), medium resistance; confirmed by serial dilution spot assays on 4.0 mM Gd PMID:37630673
- LSM1: null, systematic mutation set, gadolinium (III) chloride hexahydrate (3.9mM), medium resistance; confirmed by serial dilution spot assays on 4.0 mM Gd PMID:37630673
- LSM6: null, systematic mutation set, gadolinium (III) chloride hexahydrate (3.9mM), medium resistance; confirmed by serial dilution spot assays on 4.0 mM Gd PMID:37630673
- LSM7: null, systematic mutation set, gadolinium (III) chloride hexahydrate (3.9mM), medium resistance; confirmed by serial dilution spot assays on 4.0 mM Gd PMID:37630673
- MAK10: null, systematic mutation set, gadolinium (III) chloride hexahydrate (3.9mM), medium resistance; confirmed by serial dilution spot assays on 4.0 mM Gd PMID:37630673
- MAP1: null, systematic mutation set, gadolinium (III) chloride hexahydrate (3.9mM), medium resistance; confirmed by serial dilution spot assays on 4.0 mM Gd PMID:37630673
- MEF2: null, systematic mutation set, gadolinium (III) chloride hexahydrate (3.9mM), medium resistance; confirmed by serial dilution spot assays on 4.0 mM Gd PMID:37630673
- MGA2: null, systematic mutation set, gadolinium (III) chloride hexahydrate (3.9mM), medium resistance; confirmed by serial dilution spot assays on 4.0 mM Gd PMID:37630673
- MID2 (Mid2p): null, systematic mutation set, gadolinium (III) chloride hexahydrate (3.9mM), low resistance; confirmed by serial dilution spot assays on 4.0 mM Gd PMID:37630673
- MIN4: null, systematic mutation set, gadolinium (III) chloride hexahydrate (3.9mM), medium resistance; confirmed by serial dilution spot assays on 4.0 mM Gd PMID:37630673
- MON2: null, systematic mutation set, gadolinium (III) chloride hexahydrate (3.9mM), high resistance; confirmed by serial dilution spot assays on 4.0 mM Gd PMID:37630673
- MRPL22: null, systematic mutation set, gadolinium (III) chloride hexahydrate (3.9mM), low resistance; confirmed by serial dilution spot assays on 4.0 mM Gd PMID:37630673
- MRPL27: null, systematic mutation set, gadolinium (III) chloride hexahydrate (3.9mM), medium resistance; confirmed by serial dilution spot assays on 4.0 mM Gd PMID:37630673
- MSB3: null, systematic mutation set, gadolinium (III) chloride hexahydrate (3.9mM), medium resistance; confirmed by serial dilution spot assays on 4.0 mM Gd PMID:37630673
- MSH2: null, systematic mutation set, gadolinium (III) chloride hexahydrate (3.9mM), medium resistance; confirmed by serial dilution spot assays on 4.0 mM Gd PMID:37630673
- MSP1: null, systematic mutation set, gadolinium (III) chloride hexahydrate (3.9mM), medium resistance; confirmed by serial dilution spot assays on 4.0 mM Gd PMID:37630673
- MVB12: null, systematic mutation set, gadolinium (III) chloride hexahydrate (3.9mM), low resistance; confirmed by serial dilution spot assays on 4.0 mM Gd PMID:37630673
- NAT1: null, systematic mutation set, gadolinium (III) chloride hexahydrate (3.9mM), medium resistance; confirmed by serial dilution spot assays on 4.0 mM Gd PMID:37630673
- NCL1: null, systematic mutation set, gadolinium (III) chloride hexahydrate (3.9mM), medium resistance; confirmed by serial dilution spot assays on 4.0 mM Gd PMID:37630673
- NOT5: null, systematic mutation set, gadolinium (III) chloride hexahydrate (3.9mM), medium resistance; confirmed by serial dilution spot assays on 4.0 mM Gd PMID:37630673
- NPL3: null, systematic mutation set, gadolinium (III) chloride hexahydrate (3.9mM), low resistance; confirmed by serial dilution spot assays on 4.0 mM Gd PMID:37630673
- NPP1: null, systematic mutation set, gadolinium (III) chloride hexahydrate (3.9mM), low resistance; confirmed by serial dilution spot assays on 4.0 mM Gd PMID:37630673
- NPR2: null, systematic mutation set, gadolinium (III) chloride hexahydrate (3.9mM), low resistance; confirmed by serial dilution spot assays on 4.0 mM Gd PMID:37630673
- NPR3: null, systematic mutation set, gadolinium (III) chloride hexahydrate (3.9mM), low resistance; confirmed by serial dilution spot assays on 4.0 mM Gd PMID:37630673
- OCA6: null, systematic mutation set, gadolinium (III) chloride hexahydrate (3.9mM), medium resistance; confirmed by serial dilution spot assays on 4.0 mM Gd PMID:37630673
- OPI7 (Dubious open reading frame; unlikely to encode a functional protein, based on available experimental and comparative sequence data; partially overlaps verified gene VID21/YDR359C): null, systematic mutation set, gadolinium (III) chloride hexahydrate (3.9mM), medium resistance; confirmed by serial dilution spot assays on 4.0 mM Gd PMID:37630673
- ORM2: null, systematic mutation set, gadolinium (III) chloride hexahydrate (3.9mM), high resistance; confirmed by serial dilution spot assays on 4.0 mM Gd PMID:37630673
- OST4: null, systematic mutation set, gadolinium (III) chloride hexahydrate (3.9mM), low resistance; confirmed by serial dilution spot assays on 4.0 mM Gd PMID:37630673
- PAU7: null, systematic mutation set, gadolinium (III) chloride hexahydrate (3.9mM), low resistance; confirmed by serial dilution spot assays on 4.0 mM Gd PMID:37630673
- PBY1 (putative tubulin tyrosine ligase): null, systematic mutation set, gadolinium (III) chloride hexahydrate (3.9mM), low resistance; confirmed by serial dilution spot assays on 4.0 mM Gd PMID:37630673
